Set: Hyperornithinemia
Species: Homo sapiens
Database: Enrichr library Rare Diseases GeneRIF ARCHS4 Predictions
Set type: genes associated with a disease
Resource: https://www.ncbi.nlm.nih.gov/gene/about-generif

Genes (200):
CRAT, CCL15-CCL14, MOGAT2, ADH6, AFM, C4A, ABCG8, SERPINA4, HSD17B6, PPP1R16A, TMPRSS6, CERS2, EPHX1, ACY1, STBD1, CYP2C18, ENPEP, SLC27A2, GNA11, AKR7A3, RAB17, ACO2, CYP2C9, ASGR2, F7,
HGD, ESRRA, GBA3, XPNPEP2, CYP2C8, SELENOP, ASL, CYP2J2, PON1, TMEM82, F9, C8A, NR1H4, SERPINA1, HPX, CYP2D6, PCK1, ACADS, PACSIN3, SEC16B, SHMT1, HNF4A, HAO2, MEP1A, HRG,
FGA, C8B, PGM1, CLRN3, ITIH1, TDO2, ANG, HPD, SLC23A1, EPS8L2, HPN, TFR2, BAAT, MAOB, PROC, NAT2, UGT2B7, CPB2, PRODH2, GPT, HP, PAH, SLC13A2, AGT, SLC39A14,
AGXT2, APOH, ORM2, RUSF1, UGT2B4, UGT1A9, C6, GLUD1, FGG, CES2, F12, MTND4P20, SAA4, SLC38A3, GJB1, AKR1C4, LDHD, CYP8B1, DPEP1, ITIH4, GPT2, RP5-966M1.6, ITIH3, TCEA3, MTTP,
F2, TF, GLYCTK, APOC4-APOC2, MGAT4B, DPYS, SERPINA5, PLG, KHK, ORM1, PRAP1, OTC, HPR, SLC22A7, SLC39A5, ALDH4A1, F13B, SLC5A9, ALDOB, SERPINC1, APOA5, RBP5, AADAC, MYO1A, HAO1,
SLCO1B1, VTN, SLC2A2, UGT1A4, MAT1A, FGFR4, PCK2, G6PC1, CYP4F2, APOC1, DHRS11, MTARC2, CYP4F12, PC, ALB, BHMT2, SERPIND1, CREB3L3, HJV, POR, CDHR2, EHHADH, SLC6A19, ACSM5, CFB,
APOC3, FGB, GSTA1, SLC28A1, SERPINF2, A1CF, MST1, INHBC, TST, ANGPTL3, PHYH, UGT2A3, ACOT12, MBL2, CYP3A4, PLCB3, ACE2, AGXT, DGAT1, NFE2L1, ADH1A, CYP4A11, SEPHS2, C1orf115, SEMA4G,
AMBP, KIF1C, KNG1, ENTPD5, PLA2G12B, HABP2, FTCD, PCYT2, RP4-608O15.3, KIAA2013, F11, CPO, CDHR5, PKLR, ARHGEF16, CMBL, ACSM2B, CYP2A6, NR1I2, REEP6, CLUH, ACADVL, AC007325.2, SLC22A1, ACOX2
